Organism: Mus musculus
Source: Enrichr library Allen Brain Atlas
Set type: genes expressed above or below the brain average in a brain structure
Resource: http://www.brain-map.org/

Up-regulated or higher (301):
Lct, Tcn2, Qtrt1, Myo5c, Robo1, Tlcd4, Msx1, Zmym4, KIAA0247, C1ORF192, Zfp518b, Npy2r, Acsl3, Mob1a, Abca4, Nid2, Atp10a, Tnxb, Spag8, Secisbp2l, Cd109, Zan, Lats2, Glb1, Syt8,
Tent4b, LHFP, Ttc13, Rabgap1l, Col8a2, Itgb2, Zmat4, Ngf, Spag6, Slitrk6, Cd82, Rph3a, Sostdc1, Calml4, Grm1, Napa, Xkr9, Ahcyl2, Arhgef26, Gjc1, Tnfaip8l3, Drd3, Ak4, Sema4d, Spry4,
Npc2, Slc5a12, Pou5f2, Rnf182, Pds5b, C2ORF40, Mtg1, Sycp1, Prkg2, Stag2, Glrx2, Rab7, Unc5c, Tada1, Marchf9, Crtc1, Rgs16, Ccdc134, Rictor, Ptpn4, Pold4, Rpe65, Vcp, St7, Sema6a,
Ern2, Ddah1, Nectin3, Slc6a16, Heph, Cyb5r4, Dnmt3l, Pbxip1, Prps2, Dock10, Pkp2, Dcun1d3, Rasl11a, Spn, Crlf1, Or14j1, Adamts19, Fam91a1, Gtsf1, Fbxo11, KIAA2022, Mrps17, Rbm47, Sipa1l3, Irag1,
Naxd, Shisal1, Smoc2, Hilpda, Chst2, Kcnj13, Fryl, Smo, Zfc3h1, Slc11a1, Stxbp4, Ppp4r4, Csrp1, Serpinh1, Tnfaip8, Zfp277, Socs6, Nell1, Ephx1, Dclre1b, Vps4b, Timp3, Arsj, Serpina7, Dcakd,
Dusp19, Adarb2, Eef2kmt, Gatad2b, Fgfr4, Bace2, Ramp3, Bok, Extl3, SLC35E2B, Ptov1, Or51i1, Trit1, Slc39a12, Oxsr1, Rorb, Cep57l1, Tubgcp6, Epha7, Yeats2, Cnn3, Il1r1, Acaa2, Gpr12, Zfp706,
Slc26a11, Flad1, Rspo1, Wfdc2, Slc13a4, ZNF688, Adora1, Lrrtm4, Top1, Ralgapa1, Nup153, Tpst1, Drc7, Tnfrsf25, Cab39l, Lrp10, Prkcd, Trpv4, Inpp5a, Plekhg1, Syt9, Mgat4a, Clu, C7ORF55, Ezr,
Ero1b, Ca12, Tyk2, Cachd1, Tafa4, Cd9, Scai, Irf8, Pcolce, Sephs2, Or52b4, C16ORF78, Lrtm2, Anxa7, Ptges3l, Samd5, Or6n1, Igf1r, Eya1, Foxn2, H1f6, Sh3d19, Rora, Kbtbd2, Cldn2,
Trpm3, Lpl, Snta1, St6galnac2, Orc2, Cstf2t, Ntng1, Artn, Vps13c, Clvs2, Mrpl41, Cadm2, Lef1, Rab5c, Spns3, Igfbp2, Iyd, Arpc5, Agmo, Lama5, Eml3, Gbe1, Nr4a3, Ccbe1, Zcchc4,
Renbp, Iqcj, Orai2, Kitl, Clec14a, Pde7b, Otx2, Cntn4, Stra6, Tspan33, Tmem72, Anxa10, Fabp1, Ezh1, C9ORF3, Cd63, Atrx, Gpr68, Sele, Ogfrl1, Wwtr1, Pcolce2, Prlr, Dgki, Bicc1,
Rmi1, Borcs5, Clmn, Ston1, Ace, Cyp7b1, ZNF189, Mars2, Krt18, Ergic2, Parvb, Raver2, Trps1, Slc39a13, Ankrd34c, Mllt3, Iah1, Psen2, Cttn, Dcc, MMP23B, Fkbp9, Nsun7, Aqp1, Tcf7l2,
Fgd4, C12ORF73, Camk1d, Trp73, Id4, Hdac1, Wdr54, Amph, Ndst1, Cwh43, Musk, Gss, Ggps1, Cyp26b1, Fyn, Rrad, Tbc1d22b, Trhde, Gpr155, Slc31a1, Atp7a, Pon2, Cacna1c, Ttr, Snip1,
Slc12a2

Down-regulated or lower (300):
Grp, Actg1, Adam11, Adam7, Adcy7, Adgrl2, Adm, Adss1, Ahsg, Prg3, Aldh1a3, Aldh1l2, Aldh9a1, Ankrd1, Ankrd6, Hap1, Apoa5, Arhgap27, Arhgdig, Arhgef15, Arhgef16, Arnt2, Art3, Art5, Asb6,
Ascl2, Asnsd1, Atp5if1, Atxn7l3b, Aurkc, Bach1, Bcl10, Bex3, Bhlhe23, Brca1, Btg4, C10ORF35, C15ORF57, C19ORF60, C1qtnf3, C4ORF33, C6ORF203, Cacna2d2, Capn7, Cartpt, Ccdc6, Ccdc83, Cdh18, Cdh7, Cdk2ap1,
Cds2, Cdx2, Cdyl2, Cldn9, Cmtm4, Cnr1, Col11a1, Col24a1, Crh, Crhr1, Cst5, Cstf2, Cygb, Cyp26a1, Cyp7a1, Dedd, Det1, Dlx1, Dmac2, Dtx1, Dusp10, E2f2, Ebf1, Ecel1, Efna5,
Ehd2, Eif5, Erp29, Etaa1, Etv6, FAM205A, Fam98c, Fhl1, Fkbp6, Foxb1, Foxd1, Fxyd6, Gabrg2, Gabrq, Gad1, Gal, Galr1, Gas1, Get1, Gfi1b, Gfm2, Gfpt2, Ghrl, Gjd2, Glra3,
Gmds, Gnat1, Gng3, Gpc5, Gpr85, Gprasp1, Gpx3, Gria4, Grid2, Grik1, Grin3a, Grip2, Grtp1, Ngb, Hcrtr1, Hectd2, Hes3, Hes7, Hoxa3, Hrh1, Hsf4, Hspa13, Htra1, Ifit1, Igf1,
Ina, Insyn2a, Iqch, Irgc, Irx1, ISY1-RAB43, Itga10, Kbtbd11, Kcnc4, Kcnh7, Kcnk13, Kcnt1, Khdrbs2, Lctl, Lgr5, Lhx5, Lig1, Lrit2, Lrrc45, Lrrc69, Lyzl6, Mab21l1, Mafk, Ebf3, Mast1,
Mc4r, Meis3, Mest, Minar1, Mlxipl, Msto1, Mtf2, Mtss2, Mybbp1a, Mybph, Myl2, Myo1f, Naa16, Ndn, Negr1, Nlrc4, Noc3l, Myc, Nova1, Nr4a2, Nup43, Otof, Pabpc4, Pak3, Parm1,
Pax9, Pcdh11x, Pcdh7, Pcdha7, Pcsk1n, Pcsk9, Pctp, Pde3b, Peg10, Penk, Phax, PIH1D3, Pja1, Plaat5, Podxl2, Pold2, Ppp2r1a, Prkacb, Rax, Prmt2, Prnp, Prph2, Prss12, Prss50, Ptcd2,
Ptchd1, Rab14, Radil, Ralyl, Rasgrp3, Reln, Rest, Rftn1, Rfx1, Rgs10, Rgs17, Rhbdf1, Rimklb, Riok1, Ripply3, Rnf208, Rnf40, Rps26, Rtl5, S100a10, Samd11, Scg2, Sema3a, Serpina12, Serpini1,
Sesn3, Sf3a1, Sf3a3, Sgcd, Sgcz, Sgo2a, Shh, Slamf9, Slc25a43, Slc32a1, Slc38a4, Slc6a1, Slc6a3, Slc7a5, Slf2, Slitrk1, Smurf1, Snrpd2, Snrpn, Sorcs1, Spaca7, Sprr1a, Ssbp2, Stard3nl, Stc1,
Stom, Stxbp2, Sv2c, Syce1, Syt4, Szt2, Tacr3, Taf1d, TAS2R4, Tbxas1, Tfap2d, Tgif2lx1, Th, Thap1, Thoc5, Tmed4, Tmem11, Tmem117, Tmem240, Tmem39a, Tmem94, Tnfrsf12a, Tnfrsf21, Tnfsf15, Tnrc6a,
Tpbg, Tra2b, Trhr, Trim66, Tshz2, TTC30A, Ttll3, Ube2q2, Ubqln1, Uso1, Utrn, Vwa5b2, Washc1, Wnt1, Wsb1, Wtip, Ywhah, Zbtb1, Zdbf2, Zfp503, Zg16, Zmiz1, Zmym3, Znrd2, Zswim3

Set: laterodorsal nucleus
